Organism: Homo sapiens
Source: Harmonizome dataset TargetScan Predicted Nonconserved microRNA Targets
Set type: microRNA
Association: target gene-microRNA associations predicted using nonconserved miRNA seed sequences
Measurement: association by computational motif search

Genes (261):
UVSSA, SCG5, RBM19, COG5, ARL16, NSMCE1, MLF1, HEMGN, RECQL, ZNF215, VSTM1, GOLGA6L9, LEP, OGA, IQCK, PSMA4, CELF5, ANKFY1, C19orf44, ECHDC3, FN3KRP, NPM1, DSTYK, CNKSR2, ANTXR1,
H2BC4, N4BP1, HAPSTR1, RTN4IP1, DHODH, ARHGEF9, KCTD3, CACFD1, PPP6C, YTHDF1, E2F7, RIOK2, ACACB, KIR3DS1, MAP4K4, CCSER1, VPS13C, ZNF135, GPR88, PHF24, CLDN22, TNRC6C, SLC7A5, SLC45A3, SSRP1,
TTN, PNMA8A, SMAD4, HS3ST5, SLC7A2, SLC25A23, EXD2, CUX1, C3orf70, CCDC89, TLCD2, EREG, CLMN, NPY1R, MAD2L1, CCN4, TCP11L1, PCDHB3, ZC3H12B, SYNJ1, TAF8, PRUNE2, CDK1, STIL, VPS13D,
ST8SIA4, MEIS3, NFKBIA, GALNT17, SOCS5, LTF, TOMM6, YBX1, FOXQ1, ARSD, SYDE2, CEP20, CADM1, MYO1C, CFAP36, ZNF677, LIPA, RMI1, PMP2, ARHGAP32, KIF1B, ARSJ, YTHDC1, MAL, SCN7A,
PDE1A, TASOR, GJA5, ING1, PAK2, CHUK, SOWAHC, ZW10, VCF2, RPL22, ANKRD44, IL18R1, RSBN1, ANXA8, DISC1, TXLNG, VPS13A, UQCC6, DCAF8L1, ANXA8L1, PSMD12, AMN1, MYOZ2, TTC14, SLC71A1,
TES, CPEB2, NELFCD, CETN2, ATP2B1, ABCA9, CRYZL1, ZNF136, RNF115, GLIPR1L1, HTR2C, SPRED1, SH3BP5, HSPA8, PCDHB11, TMED7, USP45, SNAPIN, DNAJC12, NAA20, INPP5E, TRUB1, FAM47B, MARS2, CDK11A,
TMEM100, HSD17B11, PCDHB13, LGMN, MBL2, DENND1B, IGSF6, IPO5, ABRACL, SRPK2, CCDC175, OMG, CCT6B, MKI67, SH3KBP1, IKBIP, RYR3, BMERB1, BSPRY, LAMP3, ZUP1, KIFBP, SLC9C1, IYD, PRKAR1A,
CEMIP, DPP4, DNAAF2, DMTF1, PNISR, BRD2, RGL1, SLC38A9, IL2RB, LRRC8C, MID1IP1, H3C2, RB1, PRSS12, RAB33B, NEMP1, STOM, WDPCP, GDAP2, NARS2, OSBPL1A, DTX3L, TPBG, RNF19A, GDF9,
CD38, NUDT16, RASEF, PTGR1, WBP4, RIPOR3, FOXG1, EIF3A, NDUFA5, FBXO34, MTERF1, UBE2V2, HDIP1, PKIA, PFN2, SNX18, PKD2L2, MIPOL1, SPACA1, PTGDR, TWF1, ROR2, TPM3, ZNF714, NR3C1,
CHCT1, DNAJC9, CENPF, PRMT9, PMAIP1, ANP32A, EIF4A2, LAP3, GCG, CCR6, UGT3A1, RBM41, ITGB8, IFNL2, SLBP, CABS1, EAF2, DEPDC1B, ING3, NOD2, ARHGEF3, EPHB4, USP44, CPED1, MAP7,
PEX2, ZNF800, KCNMB3, ATP5MGL, RALYL, TRAK1, FOXN2, PROSER2, SLC28A3, ARMC2, PGPEP1

Gene list: hsa-miR-208a
microRNA 208a. microRNAs (miRNAs) are short (20-24 nt) non-coding RNAs that are involved in post-transcriptional regulation of gene expression in multicellular organisms by affecting both the stability and translation of mRNAs. miRNAs are transcribed by RNA polymerase II as part of capped and polyadenylated primary transcripts (pri-miRNAs) that can be either protein-coding or non-coding. The primary transcript is cleaved by the Drosha ribonuclease III enzyme to produce an approximately 70-nt stem-loop precursor miRNA (pre-miRNA), which is further cleaved by the cytoplasmic Dicer ribonuclease to generate the mature miRNA and antisense miRNA star (miRNA*) products. The mature miRNA is incorporated into a RNA-induced silencing complex (RISC), which recognizes target mRNAs through imperfect base pairing with the miRNA and most commonly results in translational inhibition or destabilization of the target mRNA. The RefSeq represents the predicted microRNA stem-loop. [provided by RefSeq, Sep 2009] (NCBI Entrez Gene Database, 406990)
Link: http://www.targetscan.org/cgi-bin/targetscan/vert_70/targetscan.cgi?mirg=hsa-miR-208a
